Organism: Bos taurus
Source: Gene Ontology annotations
Aspect: biological process
Evidence codes: IEA electronic annotation

Genes annotated directly (2):
- MARCHF7 (membrane associated ring-CH-type finger 7): involved in, IEA
- SPSB4 (splA/ryanodine receptor domain and SOCS box containing 4): involved in, IEA

Further genes annotated to more specific terms (6):
CUL3, GABARAP, KCTD10, NOD2, PTPN22, RIPK2

GO term: positive regulation of protein polyubiquitination
Any process that activates or increases the frequency, rate or extent of protein polyubiquitination.
Identifier: GO:1902916
Synonyms: positive regulation of protein polyubiquitinylation; positive regulation of protein polyubiquitylation; up regulation of protein polyubiquitination; up regulation of protein polyubiquitinylation; up regulation of protein polyubiquitylation; up-regulation of protein polyubiquitination
Parent terms: is a positive regulation of protein ubiquitination; is a regulation of protein polyubiquitination
Regulates: positively regulates protein polyubiquitination
Child terms with annotated genes: positive regulation of protein K63-linked ubiquitination (5); positive regulation of protein K48-linked ubiquitination (1)
